GO term: 3-isopropylmalate dehydratase complex
Species: Pseudomonas aeruginosa PAO1
Database: Gene Ontology annotations
Description: A heterodimeric enzyme complex composed of subunits leuC and leuD. Catalyzes the isomerization between 2-isopropylmalate and 3-isopropylmalate, via the formation of 2-isopropylmaleate.
Identifier: GO:0009316
Synonyms: isopropylmalate isomerase complex
Parent terms: is a catalytic complex; part of cytosol
Aspect: cellular component
Evidence codes: IBA biological aspect of ancestor; IEA electronic annotation

Genes annotated directly (1):
- leuD (isopropylmalate isomerase small subunit): part of, IEA; IBA
